Organism: Caenorhabditis elegans
Source: Gene Ontology annotations
Aspect: biological process
Evidence codes: IBA biological aspect of ancestor

Genes annotated directly (3):
- cin-4 (DNA topoisomerase-like protein cin-4): involved in, IBA
- R05D3.12 (DNA topoisomerase 2;Putative DNA topoisomerase 2, mitochondrial): involved in, IBA
- top-2 (DNA topoisomerase 2 top-2): involved in, IBA

Further genes annotated to more specific terms (77):
- air-1 (Aurora kinase)
- air-2 (Aurora/IPL1-related protein kinase 2)
- bir-1 (Chromosomal passenger complex protein bir-1)
- bmk-1 (Kinesin-like protein)
- brc-1 (Breast cancer type 1 susceptibility protein homolog;RING-type E3 ubiquitin transferase BRCA1)
- capg-1 (Condensin complex subunit capg-1)
- capg-2 (CAP-G condensin subunit)
- ccep-290 (uncharacterized protein)
- cdc-14 (Tyrosine-protein phosphatase cdc-14)
- cdl-1 (Histone RNA hairpin-binding protein)
- cls-1 (Protein CLASP-1)
- cls-2 (Protein CLASP-2;TOG domain-containing protein)
- cls-3 (Protein CLASP-3)
- cpar-1 (Histone H3-like centromeric protein cpar-1)
- csc-1 (Chromosome segregation and cytokinesis defective protein 1)
- csr-1 (Piwi domain-containing protein)
- cul-2 (Cullin-2)
- cyb-3 (G2/mitotic-specific cyclin-B3)
- cyk-4 (Rac GTPase-activating protein 1)
- czw-1 (Centromere/kinetochore protein zw10 homolog)
- dpy-26 (Condensin complex subunit dpy-26)
- dpy-27 (Chromosome condensation protein dpy-27)
- dpy-28 (Condensin complex subunit 1)
- elc-1 (Elongin-C)
- F20D6.9 (Histone H2A/H2B/H3 domain-containing protein)
- gpr-1 (G-protein regulator 1)
- gpr-2 (G-protein regulator 2)
- gskl-1 (Protein kinase domain-containing protein;Putative serine/threonine-protein kinase gskl-1)
- hcp-1 (HoloCentric chromosome binding Protein)
- hcp-2 (HoloCentric chromosome binding Protein)
- hcp-3 (Histone H3-like centromeric protein hcp-3)
- hcp-4 (HoloCentric chromosome binding Protein)
- hcp-6 (Condensin-2 complex subunit hcp-6)
- him-10 (Kinetochore protein Nuf2 homolog)
- him-18 (SAP domain-containing protein)
- his-69 (Putative histone H3.3-like type 3)
- his-70 (Histone H3.3-like type 1)
- his-71 (Histone H3.3 type 1)
- his-72 (Histone H3.3 type 2)
- his-74 (Histone H3.3-like type 2)
- ify-1 (Securin-like protein)
- kle-2 (Condensin-2 complex subunit kle-2)
- klp-15 (Kinesin motor domain-containing protein)
- knl-1 (Outer kinetochore KNL1 complex subunit knl-1)
- knl-3 (Kinetochore NuLl)
- lem-3 (Ankyrin repeat and LEM domain-containing protein 1 homolog)
- lin-5 (Spindle apparatus protein lin-5)
- lpin-1 (LNS2/PITP domain-containing protein)
- maph-9 (Protein maph-9)
- mcm-7 (DNA replication licensing factor MCM7)
- mel-28 (Protein mel-28)
- mix-1 (Mitotic chromosome and X-chromosome-associated protein mix-1)
- ndc-80 (Kinetochore protein ndc-80)
- npp-10 (Nuclear pore complex protein Nup98)
- npp-13 (Nuclear pore protein)
- npp-20 (Protein SEC13 homolog)
- rbx-1 (RING-box protein 1)
- rmd-1 (Regulator of microtubule dynamics protein 1)
- rod-1 (Kinetochore-associated protein rod-1)
- rsa-1 (Serine/threonine-protein phosphatase 2A regulatory subunit rsa-1)
- scc-2 (Nipped-B-like protein scc-2)
- scc-3 (Cohesin subunit scc-3)
- sdc-3 (Zinc finger protein sdc-3)
- sep-1 (Separin homolog sep-1)
- ska-1 (SKA complex subunit 1)
- smc-4 (Structural maintenance of chromosomes protein 4)
- smo-1 (Small ubiquitin-related modifier)
- spd-1 (Protein regulator of cytokinesis 1)
- spdl-1 (Spindly-like protein spdl-1)
- tac-1 (Transforming acid coiled-coil-containing protein 1)
- tbg-1 (Tubulin gamma chain)
- tofu-6 (Embryonic developmental protein tofu-6)
- tpxl-1 (TPX2 domain-containing protein)
- wapl-1 (WAPL domain-containing protein;Wings apart-like protein homolog 1)
- ZC155.2 (Histone H2A/H2B/H3 domain-containing protein)
- zen-4 (Kinesin-like protein)
- zyg-11 (Early embryogenesis protein zyg-11)

GO term: sister chromatid segregation
The cell cycle process in which sister chromatids are organized and then physically separated and apportioned to two or more sets.
Identifier: GO:0000819
Parent terms: is a chromosome organization; is a nuclear chromosome segregation
Child terms with annotated genes: mitotic sister chromatid segregation (73); sister chromatid biorientation (2); meiotic sister chromatid segregation (9)
